Galnt3
Mus musculus, miEAA, miRTarBase mature

microRNAs (2):
mmu-miR-297a-5p, mmu-miR-7b-5p
